Organism: Homo sapiens
Source: ChEA3 tissue library, all tissues
Content: genes co-expressed with the factor in samples of this tissue

Co-expressed genes (300):
PAICSP6, PGLYRP3, PSMD10P2, C5AR2, PROM2, CTD-3105H18.14, AC025335.1, SACK1F, SCNN1B, XKR9, TGM3, IGLL5, ZNF713, KRT4, GRHL1, RHCG, CCL28, LYPD3, NECTIN4, TTC22, LAD1, SULT2B1, CLDN4, KRT13, TINCR,
SEC14L6, CCDC27, TGM1, PRSS8, C6orf132, BICDL2, GGT6, GBP6, MAB21L4, PKP3, KLK12, AC063976.7, ZNF554, TMPRSS11B, FUT2, SACK1C, GRHL3, NUGGC, TRIM29, IGLV2-14, HERC2P5, CRX, ZNF750, CCDC38, PRR19,
STAP2, PRSS27, CCDC140, RASGEF1C, CEACAM22P, RPS8P3, CERS3, LY6D, SLURP1, RSPH3, PKP1, EFCAB6, HERC2P8, HCAR1, TMEM192, FAM221A, JUP, CYCSP45, KLK13, ITGB7, PPL, DCD, RAET1E, PADI1, TMEM213,
KREMEN1, HDDC3, MUC21, KNCN, FER1L5, SPRR1A, RP11-347C12.3, PPP1R13L, A2ML1, CYP2A13, ARHGEF38, RPS6KA5, MPV17L, AP006285.1, AP006285.2, CATSPERG, C6orf141, ZNF814, PDE4C, BNIPL, HMGB1P8, CAPN14, IGLV2-34, KLK10, RAB25,
ZNF69, ALDH3B2, TSLIG3C, SPRR4, CRYBB1, SYTL2, RPS6P20, ZNF716, LDHAL6A, IQANK1, RP11-266L9.1, SPINK5, TPRXL, TMPRSS13, LPIN3, NIPAL1, HES2, TFAP2C, ALOXE3, SYNJ2BP, OLA1P3, PRORY, AC156455.2, GSDMA, ZNF891,
CRYBG2, BCL2L15, PDE12, PLA2G4E, TCF23, RP11-15G8.1, GJB6, TMPRSS11E, MRPS33, MED18, DUSP28, LYPD5, TRPV3, CATSPERB, EPN3, DOCK8-AS1, TMEM266, FAM227A, CDC42BPG, GPRC5D, SLC36A2, TRPM4, CAPNS2, HSD17B7P2, GTF2IP7,
EPHA10, TRIM73, TACSTD2, AC008565.1, ZNF793, HTR3B, SERPINB13, HAP1, PKD2L2, CHP2, KCNMB3P1, PSAPL1, BSND, ADGRD2, KIN, PRSS22, PERP, RPL23AP66, ARSDP1, NCCRP1, FOXN1, MEIOC, ST14, AC074019.2, ZNF506,
KLF5, OLA1P2, C2orf81, FOXI1, LGALS7B, INAVA, MANSC1, TMC4, ANKRD7, HMGB1P13, USHBP1, ERN2, TCHH, KRT15, LIPH, ORAI2, CYP4F22, VENTXP4, KRT71, ZBTB8B, RNF223, CRNN, ENDOU, RILPL1, KRT27,
KRT79, AC017035.2, GATA3, KRT25, DSC3, TMEM236, SMIM31, IVL, ASPA, GSTO2, CCDC120, AP005901.1, DSG3, RP11-270M14.1, GJB2, DGAT2L6, PLA2G4D, ANKRD20A10P, GRHL2, TOGARAM2, EFCAB12, PRRG4, CHRNA7, PKD1L2, GCNT3,
TXNDC11, AL353662.1, ADARB2, MALL, DUOXA1, IZUMO2, LHFPL5, CIBAR1P2, CFAP58, KRT1, KLK11, KLRC4, DBP, COMTD1, RP5-1000K24.2, DISP2, OACYLP, TCTN1, GALR1, LRRC8E, TLCD2, LBHD1, MORN3, ESRP2, SPINT1,
ELF3, GSDMC, RP5-1063M23.3, C1orf167, TMEM134, HINFP, EML6, ABCC9, PPP4R3C, SBSN, AADACL3, PDE6A, ACKR2, SMYD4, NHSL3, STAC2, AWAT2, PCDHA4, STMND1, KRT33A, BNIP3P37, FADS6, SPC25, COQ6, GOLGA8G,
SYNE4, ZFAND2A, PTPN3, ARHGAP8, DLEU1, ARSD, ZNF385C, ABHD1, GPR82, CALML5, IDO2, SAG, AACS, ZC3H11D, HHLA2, DNAJC22, EXD3, CST6, AL645728.1, CSTA, ASB18, SLC3A1, HSD17B2, GLYATL2, ZNF26

Transcription factor: BARX2 (BARX homeobox 2)
